Organism: Homo sapiens
Source: Harmonizome dataset HMDB Metabolites of Enzymes
Set type: metabolite
Association: protein-metabolite associations by manual literature curation
Measurement: association by literature curation

Genes (34):
SLC27A1, P4HB, APOA5, CES1, APOA1, CPT2, MOGAT3, CEL, APOA4, MGLL, APOC3, PNPLA3, PNLIPRP1, DGAT2, PLB1, PNPLA4, APOE, LIPC, LPL, LIPE, LIPF, CPT1B, MOGAT2, PNLIPRP2, CD36,
MTTP, APOB, LIPA, MOGAT1, CPT1A, LIPG, DGAT1, PNLIP, CETP

Set: TG(20:2n6/22:5(7Z,10Z,13Z,16Z,19Z)/20:5(5Z,8Z,11Z,14Z,17Z))
Link: http://www.hmdb.ca/metabolites/HMDB53624
